Phenotype: Anterior rib cupping
Species: Homo sapiens
Database: Human Phenotype Ontology gene annotations
Description: Wide, concave anterior rib end.
Identifier: HP:0000907
Synonyms: Anterior cupping of ribs; Anteriorly splayed ribs
Parent terms: is a Cupped ribs

Genes with this phenotype in their diseases (20):
- ADA (adenosine deaminase): severe combined immunodeficiency, autosomal recessive, T cell-negative, B cell-negative, NK cell-negative, due to adenosine deaminase deficiency (OMIM:102700)
- AIFM1 (apoptosis inducing factor mitochondria associated 1): spondyloepimetaphyseal dysplasia, Bieganski type (OMIM:300232)
- CCN2 (cellular communication network factor 2): kyphomelic dysplasia (OMIM:211350)
- CFAP410 (cilia and flagella associated protein 410): axial spondylometaphyseal dysplasia (OMIM:602271)
- COL10A1 (collagen type X alpha 1 chain): Metaphyseal chondrodysplasia, Schmid type (ORPHA:174, frequent)
- COL11A1 (collagen type XI alpha 1 chain): fibrochondrogenesis 1 (OMIM:228520)
- COL2A1 (collagen type II alpha 1 chain): spondylometaphyseal dysplasia Algerian type (OMIM:184253); spondyloepimetaphyseal dysplasia, Strudwick type (OMIM:184250)
- DDR2 (discoidin domain receptor tyrosine kinase 2): spondyloepimetaphyseal dysplasia-short limb-abnormal calcification syndrome (OMIM:271665)
- DLK1 (delta like non-canonical Notch ligand 1): Kagami-Ogata syndrome due to paternal uniparental disomy of chromosome 14 (ORPHA:96334, occasional)
- DNAJC21 (DnaJ heat shock protein family (Hsp40) member C21): Shwachman-Diamond syndrome 1 (OMIM:260400, 6/6)
- EFL1 (elongation factor like GTPase 1): Shwachman-Diamond syndrome 2 (OMIM:617941, 4/4)
- INPPL1 (inositol polyphosphate phosphatase like 1): opsismodysplasia (OMIM:258480)
- MEG3 (maternally expressed 3): Kagami-Ogata syndrome due to paternal uniparental disomy of chromosome 14 (ORPHA:96334, occasional)
- PTCH1 (patched 1): Gorlin syndrome (ORPHA:377, frequent)
- PTCH2 (patched 2): Gorlin syndrome (ORPHA:377, frequent)
- RTL1 (retrotransposon Gag like 1): Kagami-Ogata syndrome due to paternal uniparental disomy of chromosome 14 (ORPHA:96334, occasional)
- SBDS (SBDS ribosome maturation factor): Shwachman-Diamond syndrome 1 (OMIM:260400, 6/6)
- SLC35D1 (solute carrier family 35 member D1): schneckenbecken dysplasia (OMIM:269250)
- SRP54 (signal recognition particle 54): Shwachman-Diamond syndrome 1 (OMIM:260400, 6/6)
- SUFU (SUFU negative regulator of hedgehog signaling): Gorlin syndrome (ORPHA:377, frequent)
